# PAK1 (p21 (RAC1) activated kinase 1)

Organism: Homo sapiens
Source: KEA3, prePPI library
Content: binding partners predicted by PrePPI

Interacting proteins (1370):
GH1, G3BP2, MAPK6, CIT, DYNLT1, KRAS, GUCY2F, TNK2, NIM1K, SNX2, PLD1, PBK, PPP2R1A, BCR, GAPDHS, NCK1, CHUK, SPRED2, MAP2K4, CLK1, MST1R, RAC2, MAPK12, MSN, H2BC17,
MDFIC, SELENOS, CDKL3, PRMT7, CDK20, TRIB3, TNNI3K, ATP2C1, TRAF1, CDK9, SIN3A, SPRED1, CDK19, EPHA1, PTPN3, MASP1, MYNN, CARD14, RAB11B, SPOP, PRKCD, ZFYVE1, FOXL2, PTPA, ZC3H7A,
SHC1, PIF1, ANKRD54, PLK5, CIB1, C5AR1, NONO, TAF1, PPP2R2B, RAC1, MAP3K6, MAST2, GNAQ, ATG10, PPP2R2A, LYN, UBR5, AMFR, ERBB3, IL1B, BRAF, NFKBIL1, COBL, GDF2, SMAD1,
EP300, DLG1, MAP4K2, ANKRD24, H2BC11, TTK, ARAF, PSMB3, RHOJ, BLK, CAMK1G, CSNK2A3, LMTK2, CTR9, HNRNPAB, IFT22, TXK, MOK, CCNE1, CAMK2B, GRB2, RRAS2, ACTN3, ANKRD65, PPARGC1A,
ILK, PHKG1, MKNK1, SHD, UBD, DUSP4, SHF, PRKCI, RIT2, RTN4, GAB2, PRKACA, DDR1, CAB39, PKMYT1, MEN1, EPS8L2, DTL, STRADA, MAPK8IP1, STAC2, TNFSF10, SPRED3, OBSCN, RAB8B,
GHRL, SH3TC1, RHOT2, ASZ1, NUAK1, RAB22A, PTPN2, RAB40A, UACA, DGKZ, EPHA6, GNA11, NFE2L2, PEAK1, TAF5, FLT3, CSNK2A1, PKIB, ACVR1C, RIOK3, SRSF2, TERF1, GNB2, PTPN21, EIF2S1,
DERL1, RASA1, IBTK, CASK, USP46, CDC14A, YOD1, SPOPL, GTF2B, STK40, TRIB2, ARRB1, EHMT1, TSC2, NEK5, NEDD4L, RPS6KA1, SMAD4, PIK3R4, STRN4, RAB10, PTEN, PPP2R2C, GNAO1, CDC20,
ATP6V1B2, PHIP, MAP3K14, ROR2, RAB36, ANKK1, IGBP1, CDK8, APC, SMURF1, KARS1, RND3, JUN, CDK5R1, TNFRSF11A, EIF4E1B, SREBF2, RAN, CLK3, NEK6, TARS1, TMPRSS6, PRKD3, DIRAS3, HSPH1,
ACVR2A, WNK1, IRAK1, VAPB, H2BC21, PSMD10, RAD23B, CDK3, RASL10B, ANKMY2, TBCK, LRRK2, CAMKK2, CD74, SRMS, RAB20, RAB23, MAP3K3, POLDIP3, NPHS1, AGAP1, TSSK4, CSNK1D, MAPK9, ROS1,
GSK3B, WNK3, CDK11B, ASB14, S1PR2, PRKAR1A, ATF6, PAFAH1B1, OTUD7B, ASB16, CSK, GNAI2, ATG16L1, SEPTIN5, RAB1B, SNRK, SH2D3A, RB1CC1, ACVRL1, YWHAE, GRK2, RAP2A, PHLDA3, MAP2K7, CCNO,
STKLD1, HSP90AA1, MYLK2, TP73, GRM1, IFT27, SGK2, PTPN11, BMP2, KIDINS220, EIF2AK1, PPP1R13L, DIRAS2, YWHAZ, HRAS, H2BC18, RAD50, CCND1, CCNF, BECN1, HIPK4, SRCIN1, RPL7A, CDC34, ANKAR,
CCNA2, NEK4, NFKBIB, FGR, GRK3, RHOQ, DYNLT2B, TLN2, PAK1IP1, CSF1R, NCF1, PIAS1, ATP6V1H, DNMBP, TRAF4, STK32B, SIK3, AGAP3, PPP2R2D, PDGFB, LATS2, TGFBR2, EPHB1, GIT1, MYO3A,
CHRNA7, MYLK, CCND2, RHOV, STK17B, CCNT2, RAB33B, RPL27A, EIF2AK2, TANC1, RAB13, PKIG, REM2, ACAP3, CSNK1A1, HTR2A, MAPKAPK2, ELP2, MOS, MAP2K6, ACTA1, ZFP36, RAB31, STK32A, KALRN,
CAMK2D, HSPA1L, RIOK2, BUB1, RHOA, PSMD2, RAB2A, GNAT1, CAMK1, TEX14, EGFR, CCDC47, ARHGEF2, AP2A1, DBNL, MAP3K19, BMPR1B, MAST3, CDKL4, NFKBID, CDC42BPA, GNAI3, FER, TNK1, H2BC13,
RAB6A, DOK4, FGF23, GRK7, MAPK8, CHEK1, MAPK3, DYRK4, EML4, SH2B2, H2BC12, PHF20, HIPK1, BMPR2, ANKRD9, MARK1, FOXO1, FRS2, PIK3CB, BTK, ZNF418, ATP2A2, DUSP10, EDN3, ATG7,
EPHB2, RPS6KA3, PAK5, VAV1, PCLO, DUSP9, PHKG2, PLCE1, GNAL, RAB38, MAP3K20, RAB4A, PHACTR3, ASB4, RIT1, EPHA7, SRPK1, PRKG1, ENO1, PAK2, ANKIB1, RAB26, CCNA1, RBPMS, NTRK1,
PABPC1, WDR70, ANKRD10, CKS1B, BUB1B, AMBP, RAC3, RAB35, CSNK1A1L, H2BC15, DYRK3, PRKD1, CBLC, ABL2, GNA12, UBB, FBXO28, CDK5, EPHA3, SMARCA4, SORBS2, CASP10, BCAR1, HIPK3, STUB1,
UTP18, INSIG1, RASL11B, HGS, SHANK1, SRPK2, CDK18, ABI1, TRPM7, NEK8, ROCK1, EDN1, MINK1, UHMK1, FGF4, DAPK1, NBN, RAB33A, LMNA, TESK2, SRPRB, ERBB4, TRIB1, EEF1A1, NEK3,
PRDX2, EPHA5, RAPGEF3, MAP3K2, GRM4, ADRA2C, WNK4, MAP4K1, MUSK, RASD1, RPS6KB1, IGF1R, KDR, KDM4B, MLKL, ASB6, WEE1, CALML3, ANKRD33, PPP1R15A, MAP4K3, VRK2, DSCAM, PDGFRB, PRKCG,
BCOR, NOTCH1, ACVR1, RBBP4, NOTCH4, STAT5A, TTBK2, CKS2, KAT14, DYRK1A, CDK7, DERL2, NFKBIZ, ESR1, BRSK1, IRAK3, RAB30, CDKN2A, RAB40B, MAP4K4, UBE2K, ANKRD33B, LCK, STAT5B, CCND3,
SUMO1, TYRO3, EIF2A, RAB18, RASL10A, NRAS, STK26, DGKD, RPS3, TSSK2, APOA1, PINK1, SH3RF1, STRAP, EIF2AK4, TRIM23, EPHB3, EIF2AK3, ARL10, ZFYVE28, AJAP1, RALB, HCK, SCAP, KANK3,
CHORDC1, CDKN2B, ASB8, RICTOR, PCBP2, RHOD, TGFA, AURKA, GPS1, RPS6KA2, UBC, SYN1, PTPN4, CAMK1D, BARD1, KIF23, PLK2, RAB6C, RBBP7, KANK1, CDKN2D, RET, MARK3, RNF168, MAPK15,
DUSP16, DIPK2B, GNG3, DCAF13, ARF6, H2BC9, RHOT1, NRBP1, RAF1, TANC2, IRS1, AP2B1, FUT8, ANKRD55, TBK1, ULK3, PRKCE, HNRNPA2B1, STYK1, PDPK1, STMN4, ERO1A, TEK, RAPGEF2, GSK3A,
MAPK10, NKIRAS1, IFNG, DIRAS1, CDKN3, SCYL1, DCC, SH2D1A, SOCS3, PSEN1, SLA, JAK1, BIRC5, BRCA1, CDK13, PRMT5, RAD21, NRAP, TRAF5, FKBP1A, RAB40AL, AURKB, AAK1, OSTF1, GRK1,
TNKS, UBE2N, RALA, ALK, BABAM1, MELK, NRARP, LMTK3, PRKCH, FGD4, MAP2K3, TIE1, ARHGEF16, PRKAR1B, PROK2, TNIK, TGFB3, MAP3K12, SNX1, STRADB, DOK5, MECOM, MIB2, CORO1C, AGAP2,
PRKAA2, CDK12, CCNP, TLK2, SH3PXD2B, PFKFB3, HACD3, GNB3, EPHA10, LIMK1, NTRK2, TLR4, MRE11, PLEKHA1, SKAP1, LAMC3, MTPN, PTP4A1, RAB6B, ESPNL, CXCR4, ASB10, ROCK2, PSMC3, GAK,
DSTYK, ELANE, MAP3K7, RTEL1, GRK6, CD6, SMAD6, PTK2B, FGFR4, CAPRIN1, DCLK2, PAK3, RHOF, RAP2C, CAV1, PPP1R16A, HMGB1, BAD, PRKCQ, RHOG, MAP3K21, FLNA, ELAVL1, SNCA, CDKL1,
IL6ST, MAST4, RYK, CD2AP, WNK2, YWHAQ, PPP5C, TSSK6, PPP1R2, EPHA2, RPS6KC1, INSIG2, PTPRA, GNA15, LPAR2, STK35, CILK1, FKBP4, RAB39A, MYO1E, H2AX, CCNG2, H2BC5, PIM2, EPHA4,
CUL1, WDR12, MYOD1, RAB11A, MTOR, NOTCH3, PTPN18, ZDHHC17, SEPTIN7, MARK2, HOXB1, TONSL, NCKIPSD, RPS6KB2, PPP2CA, ANKRD34C, DMPK, FGFR2, FLT1, EPHA8, MAP4K5, PAK6, HDAC4, PKIA, RHOC,
CDC27, RASD2, MAST1, NPTN, PTK6, PIK3R2, SMAD3, NEK10, PTPRH, TRIM28, RGS3, MEX3B, DOCK7, RERG, ILKAP, UBR2, PPP1R12C, SFPQ, CSNK1G2, PEA15, PDCD4, NFKB2, ANKS6, HIPK2, DIPK1B,
EZR, TAOK3, WNT5A, ERN1, CCNK, TNFSF11, ITK, GTF2H1, TNPO1, GUCY2D, PFKFB1, PPP1R27, JAK2, UBE2V1, CCNYL1, DRD4, TRIM46, NFKB1, FES, GOLGA4, ULK2, RABL2B, STK33, TFAP4, ELF3,
PAN2, CDK15, SORBS3, ASB18, IRAK4, SRSF5, MYLK3, STK38, ABTB2, FRK, TOR1AIP1, FZR1, CLIP3, HSPA4, TRIM24, IRS4, FKBP1B, CSNK2A2, PTPRC, PXK, SH2D5, SGK1, ADRA2B, FOXM1, ARL8A,
XIAP, PRDX1, ACAP2, AGAP11, SIRT1, DAXX, DVL3, MDFI, MUL1, ARHGAP26, FGF12, PNCK, RAB3D, PDPK2P, PLCG1, NDFIP2, CCNT1, CD81, MATK, PAK4, PPP1R15B, CDK16, SIK1, PRKG2, NFKBIA,
ASB9, PSKH2, BCORL1, UBE2I, DYNLT2, ARL11, DDR2, PACSIN3, ANKRD50, CDC42EP5, CASP1, RABL3, STK3, CCDC88C, SLK, MAK, SCYL2, CCNE2, CDK10, DERL3, GRK5, BRSK2, AURKC, NEK2, PKLR,
RND1, PRKAR2B, ADRB2, ANKRD39, ANKRD28, IKBKG, RAP1A, TAOK1, ARHGEF6, NEK9, ARHGAP10, MAP3K11, MYO6, ERCC6, CDC42BPB, BMP10, CCK, PPP1CB, KNDC1, GNA13, CSNK2B, STK24, CAD, FCER1A, PRKCB,
WDR54, OXSR1, IRS2, PXN, DYNLT4, CDK17, GTPBP4, GIMAP8, TAOK2, PLEKHH3, ABI2, CCM2, UBE2V2, POMK, DUSP8, MRAS, PRKAA1, MBP, STK39, HDAC2, FEM1A, RHOU, ANKRD42, COL1A1, MIER1,
EPHB4, ITSN1, MAP2K1, PRKAG2, PINX1, RAB27A, NUAK2, DDX27, AIPL1, SLC25A41, CCNB1, PYCARD, PKN2, NEK11, RACK1, MADD, INPPL1, FEM1C, PKN1, MAP2K2, PRKAR2A, RIPK3, ANKRD13C, H2BC14, EIF3B,
PPP1R13B, GNB5, ASB7, CRKL, FGFR1, PLEK, PLA2G6, ANKRD35, RAB14, PRKN, CAMK4, YWHAB, ATM, RAB43, SH3KBP1, PAK1, MERTK, MDM2, BIRC2, SRGAP2, MAPK4, NPHP1, IKBKB, PKN3, ASPG,
CLTC, INSRR, ZAP70, RAD51, PPP1CA, MAPRE1, DGKQ, SRSF1, NRTN, KSR2, PPP1R12A, ERCC8, INVS, PLCG2, PRKACG, MAP3K5, ACVR1B, EIF3E, PLK4, WDR5, GABPB1, HSPA5, SBK2, RAB37, GIT2,
HERPUD1, ESPN, CARD9, NRBP2, ITGB1BP1, DUSP3, SPTA1, ROR1, STK4, AP2A2, RAB15, CCDC88A, MAP3K10, TAS2R41, CDK1, GRAP, TLR6, PLK3, STK36, SEPTIN4, FNBP1L, REM1, VAV2, SGSM1, SIK2,
TRIO, MARK4, DGKK, CSNK1E, GAPDH, EEFSEC, USP4, CLK2, STK17A, NR1H2, DUSP7, TP53, FYN, CDK6, TLK1, CNKSR3, CLK4, HSPA8, NLRP12, TRAF6, PSMD3, FGFR3, TEC, ANKRD37, AIDA,
ITGB2, DYNLL1, ULK4, SUPT16H, INPP5J, IRAK2, H2BC10, PDCD10, STK38L, EIF4E, ASB15, AXL, SH2D2A, ABI3, PEBP1, HGF, PIM3, CTCF, ANKRD53, IKBKE, SYK, DGKI, C1QTNF2, VAV3, CHAF1B,
VRK3, NTRK3, MAP3K15, TRAF2, TNFRSF10B, CSNK1G3, MAPKAPK5, COQ8A, PRAG1, FEM1B, WDR5B, RIPK2, UBQLN1, DVL1, PLS3, PPM1F, NEK7, EFL1, ERAS, RPS6KA5, STK31, ACAP1, ABL1, TAB2, EIF4A3,
PIK3R3, ANKRD22, ERGIC3, PPP2CB, SLC25A24, RAB29, HCLS1, TRAF7, DDIT3, PPFIA4, STK32C, DYRK2, PLA2G1B, ARF3, GNB4, NF2, BAIAP2, RAB5C, YWHAH, RAP1B, BIRC7, SPEG, AKT1, SRC, MAP3K1,
ARHGEF7, ANKRD34B, WDR33, MAP3K4, MAP3K13, BTRC, CDC25A, TBCB, SFN, ANKS4B, VRK1, TP53BP2, RBPMS2, DYNLL2, SPTAN1, PSMD1, MYO1F, ULK1, MAP3K8, LPAR3, CDKN2C, TBL1X, RRAS, LRRK1, ZEB2,
EFTUD2, UCHL1, EPHB6, ZDHHC13, HDAC1, PFKFB2, STK16, DOCK2, CDC37, NCK2, RAB3B, PROK1, SRPK3, PCBP1, PACSIN2, TGFBR1, TSSK3, MASTL, CPLANE1, MAPK14, RHEB, SCN2B, VTN, ANKRD34A, PDE6H,
GRK4, RIPK1, MAPK11, ARFGAP2, HNRNPM, CAMK2G, CCNY, CDKL5, SGK3, DNAI2, CDKL2, RASL12, MAPK8IP2, GRIN2B, GPS2, CSNK1G1, TTBK1, RAB3A, RAB17, ADNP, IFNLR1, SARS1, CAMK2A, PLK1, H3C1,
HDAC3, ANK1, CDK14, PRKAB1, WFS1, GNAS, CDC42BPG, AKT2, EIF2S3, LATS1, ANKS3, RACGAP1, BMPR1A, ANKFY1, MAPKAPK3, CUL3, ASAP1, NEK1, PASK, SMAD7, ATG5, PDE6G, ITGB3, PSKH1, SNW1,
GNAZ, STK25, CCNC, PPM1A, PEX13, PPP1R12B, KIT, MMS19, RPS6KL1, ERBB2, DZANK1, MYLK4, AXIN1, BMX, CHEK2, NOTCH2, MAPK13, FBXW11, NLK, ACVR2B, MAP3K9, PTPRG, CTNNB1, DAPK3, RAP2B,
LMTK1, PRKACB, KSR1, RAB9A, CDK11A, DYRK1B, SQSTM1, GNAI1, MAPK1, ZNF823, ARPC1B, MAPK7, WDR11, PARD3, EPB41L5, LTK, STK11, GNA14, PDCD11, DAB1, PACSIN1, ITCH, EIF4E2, DAPK2, USH1G,
RAB24, INSR, SPTBN1, HID1, PRKAG1, NUCLEOLIN, CTTN, BCCIP, UBE2R2, PRKCA, CDC42, PIM1, LIMK2, MAPK8IP3, PRKX, PTK2, NKIRAS2, UBE2D1, ITGA4, PPP1CC, PRP4K, BMS1, PRKD2, H4C16, TLR9,
SH2D3C, CD44, RAB5A, SLF1, AMHR2, CAMKV, AKT3, PTPRE, GIN1, RAB5B, RAB9B, SBK1, YES1, PTP4A2, JAK3, BCL3, MID1, DCLK3, PDGFRA, SH2D1B, RRAGC, MLXIPL, SOX2, AKTIP, FLT4,
TPD52L1, RHOH, H2BC3, CRK, AP2M1, TGM2, CAMKK1, YWHAG, SMAD2, ASB12, KLK8, PPAT, CCNG1, KIF18A, RNF139, WDR46, RHOB, BOP1, PDIK1L, SH2D6, MKNK2, NR1H3, SRP9, MAPKBP1, PRKCZ,
MNMIP1, MAP2K5, HASPIN, RPS6KA4, RAB32, RHEBL1, RAB3C, NDUFA9, F2, HSP90AB1, ATR, VCP, HNRNPR, ZNF83, SOCS1, EYA3, BSN, CDK5R2, PKM, DCLK1, ARRB2, GNB1, EPN3, PSMD4, ARR3,
APP, DRD2, TSSK1B, PTPRO, DVL2, PTPRF, ERN2, CDK4, CDK2, CRYAA, GSPT1, ZBTB18, RPS6KA6, CDC14B, GIMAP5, RND2, NCOR1, GPANK1, PTPN1, RAB1A
